AFLATOXIN B1
Homo sapiens, DSigDB

Evidence: text mining of abstracts

Genes named with it (18):
- AFG1L (AFG1 like ATPase): PMID 24914599, 24278561, 22347598, 24779741, 24786246, 21741104
- AFG2A (AAA ATPase AFG2A): PMID 23434312, 24278561, 22347598, 24786246, 21741104
- ALB (albumin): PMID 25056789, 25056789, 22078415, 22376138, 25000109, 20852106
- BCL2 (BCL2 apoptosis regulator): PMID 20175139, 22008149, 23472020, 23810797, 21963996
- CDT1 (chromatin licensing and DNA replication factor 1): PMID 23859045, 23859045, 23859045, 23402939, 23402939
- CYGB (cytoglobin): PMID 19508188, 20883820, 23949201, 24078988, 21755496, 21161791
- CYP2C8 (cytochrome P450 family 2 subfamily C member 8): PMID 23463547, 23949201, 23949201, 20706884, 20706884, 20706884
- GPX1 (glutathione peroxidase 1): PMID 21357634, 25050030, 24326591, 24892362, 23717067, 24699046
- GSTA3 (glutathione S-transferase alpha 3): PMID 19850059, 19850059, 24675090, 23613737, 22253071
- GYPE (glycophorin E (MNS blood group)): PMID 23630614, 23402939, 22749127, 22749127, 22749127, 22447115
- HEBP1 (heme binding protein 1): PMID 24934618, 23630614, 24934619, 24675090, 23830926, 22253071
- HLP (hyperkeratosis lenticularis perstans): PMID 20883820, 22844081, 21641981, 23891548, 23891548, 20706884
- IGHV3-16 (immunoglobulin heavy variable 3-16 (non-functional)): PMID 23390017, 24949552, 23712008, 23712008, 22253071
- LDHA (lactate dehydrogenase A): PMID 23729880, 23712331, 23809186, 22802177, 20675360
- SLC7A1 (solute carrier family 7 member 1): PMID 24894529, 24326591, 24892362, 23717067, 20837563
- TFPT (TCF3 fusion partner): PMID 23762582, 23350906, 24352570, 23047854, 22749975, 23631150
- TP53 (tumor protein p53): PMID 21416478, 20811532, 20963515, 20175139, 20371617, 20371617
- TSC1 (TSC complex subunit 1): PMID 20371617, 24078988, 24380836, 22100608, 24099430
